# PMC10316197__F3

Organism: Homo sapiens
Source: Harmonizome dataset PFOCR Pathway Figure Associations 2024
Set type: pathway
Association: protein-pathway associations extracted from figures in published literature
Measurement: association by literature curation

Apoptosis in NAFLD patient (Pathway Figure Optical Character Recognition, )

Genes (7):
BAX, IRF3, NME4, POLG2, RNASE1, RNASEL, SRSF6

Study: PMC10316197
Link: https://pfocr.wikipathways.org/figures/PMC10316197__F3.html
